microRNA set: NONMMUG042948
Species: Mus musculus
Database: miEAA, NPInter mature

microRNAs (5):
- mmu-miR-142a-3p
- mmu-miR-190a-5p
- mmu-miR-344d-3p
- mmu-miR-344e-3p
- mmu-miR-410-3p
